Set: MP:0002691 small stomach
Species: Mus musculus
Database: Enrichr library MGI Mammalian Phenotype 2017
Set type: genes associated with a phenotype

Genes (18):
- Cckbr (cholecystokinin B receptor)
- Chuk (conserved helix-loop-helix ubiquitous kinase)
- Dagla (diacylglycerol lipase, alpha)
- Ercc5 (excision repair cross-complementing rodent repair deficiency, complementation group 5)
- Fgf10 (fibroblast growth factor 10)
- Fgfr2 (fibroblast growth factor receptor 2)
- Hes1 (hes family bHLH transcription factor 1)
- Keap1 (kelch-like ECH-associated protein 1)
- Lama3 (laminin, alpha 3)
- Lhcgr (luteinizing hormone/choriogonadotropin receptor)
- Neurog3 (neurogenin 3)
- Nfkb2 (nuclear factor of kappa light polypeptide gene enhancer in B cells 2, p49/p100)
- Rdh10 (retinol dehydrogenase 10 (all-trans))
- Sgta (small glutamine-rich tetratricopeptide repeat (TPR)-containing, alpha)
- Snord116 (small nucleolar RNA, C/D box 116 cluster)
- Sox11 (SRY (sex determining region Y)-box 11)
- Tns3 (tensin 3)
- Ulk4 (unc-51-like kinase 4)
